Vertical supranuclear gaze palsy
Homo sapiens, DisGeNET, all sources

UMLS: C1843369
Class: Disease or Syndrome

Score 0.1 to 0.3 (10):
- DCTN1 (dynactin subunit 1)
- MAPT (microtubule associated protein tau)
- NPC1 (NPC intracellular cholesterol transporter 1)
- XPA (XPA, DNA damage recognition and repair factor)
- ACOX2 (acyl-CoA oxidase 2)
- SQSTM1 (sequestosome 1)
- NPC2 (NPC intracellular cholesterol transporter 2)
- POLR3A (RNA polymerase III subunit A)
- ATP13A2 (ATPase cation transporting 13A2)
- CCDC88C (coiled-coil and HOOK domain protein 88C)

Score below 0.1, mostly text-mined (8):
MSMB PSPN PSPH REG1A STXBP3 RIDA ATP13A1 BPIFA2
